# oligosaccharide metabolic process (GO:0009311)

Organism: Caenorhabditis elegans
Source: WormEnrichr library GO Biological Process GeneRIF Predicted zscore
Set type: genes predicted for the term from their co-expression with genes already linked to it

Genes (200):
aco-2, metr-1, pgm-1, bris-1, pld-1, phkb-1, ipla-1, F31F7.1, cdap-2, sel-2, slmp-1, marc-6, catp-7, cept-2, T05C3.2, hum-1, daf-8, clec-41, mnk-1, akap-1, psme-4, lst-6, aakg-1, cand-1, Y47G6A.5,
abt-4, ipgm-1, vps-11, K02F3.2, imph-1, hsp-6, gpdh-3, gyf-1, ctps-1, cls-2, rle-1, wars-1, rgs-4, ace-2, tra-1, ced-1, Y39A1A.22, gldi-2, epg-5, fat-6, pad-1, rme-8, vps-13A, kola-2, pde-6,
F32B5.6, Y57E12AL.3, ptpn-22, F09G2.1, W03F9.1, fshr-1, unc-116, mml-1, hsp-110, pyc-1, vps-54, rhgf-3, rbc-1, pde-2, lys-2, chc-1, tps-2, C34B4.2, ptr-21, hum-2, copb-1, zig-11, itr-1, cnt-1, R148.3,
spl-3, tub-2, sma-10, nhr-5, pezo-1, fhip-1, nhr-88, scpr-1, mca-3, ets-4, scav-2, Y53F4B.18, hecd-1, kdin-1, zyg-8, phka-1, cct-7, nkb-1, pigk-1, tat-5, F59E12.6, W09D10.4, Y37E3.17, T21C9.6, rbc-2,
Y54E2A.4, dpf-5, gon-2, tent-5, mth-1, Y56A3A.2, hpo-11, Y71G10AR.4, dkf-2, unc-23, F55H12.3, dnj-13, klf-1, ttc-7, B0303.11, snf-6, fnip-2, rabx-5, mma-1, aagr-2, egl-4, F55B11.3, hpo-27, ogdh-1, pes-7,
plx-1, hipr-1, B0546.3, dapk-1, vps-13D, tre-2, Y71F9B.6, gcy-28, C33E10.4, F19B2.5, Y71G12B.13, Y50D7A.8, eat-6, R11F4.1, F28C1.3, emb-8, ptc-1, Y92H12A.5, unc-16, rde-12, nte-1, alh-11, C44H9.5, mak-1, gsy-1,
pod-2, pod-1, ubxn-3, ncr-1, pek-1, copa-1, tat-3, tbc-17, ego-2, pygl-1, pkg-2, mtm-10, azin-1, Y38E10A.22, acs-19, T04A8.7, kola-5, acly-1, nxf-1, gcn-1, uso-1, Y70G10A.3, pipp-4P, fln-1, mef-2,
par-1, pcf-11, Y17G7B.21, tsn-1, nhl-2, epg-3, agef-1, R08F11.1, let-765, pifk-1A, snx-3, F59E12.16, D1054.5, snx-13, eat-17, phkg-1, sec-16A.1, clec-65, tsg-101, trpp-8, gdh-1, lin-41, tbc-14, gap-3, lpin-1
